oxidative demethylation (GO:0070989)
Homo sapiens, miEAA, GO Annotations indirect mature

microRNAs (223):
hsa-miR-2115-5p hsa-miR-10a-5p hsa-miR-450a-1-3p hsa-miR-7-5p hsa-miR-93-5p hsa-miR-887-5p hsa-miR-3151-5p hsa-miR-505-3p hsa-miR-4498 hsa-miR-30c-2-3p hsa-miR-4762-5p hsa-miR-196a-3p hsa-miR-4465 hsa-miR-10b-5p hsa-miR-6728-3p hsa-miR-4254 hsa-miR-1266-3p hsa-miR-107 hsa-miR-185-3p hsa-miR-5697 hsa-miR-5001-5p hsa-miR-221-5p hsa-miR-516a-3p hsa-miR-6731-5p hsa-miR-3924
hsa-miR-143-3p hsa-miR-584-5p hsa-miR-6833-3p hsa-miR-5186 hsa-miR-1972 hsa-miR-3677-3p hsa-miR-758-5p hsa-miR-149-3p hsa-miR-1225-3p hsa-miR-4738-5p hsa-miR-3191-5p hsa-miR-4793-3p hsa-miR-605-3p hsa-miR-193b-3p hsa-miR-3689c hsa-miR-2110 hsa-miR-7703 hsa-miR-5571-5p hsa-miR-4492 hsa-miR-629-3p hsa-miR-1277-5p hsa-miR-103a-3p hsa-miR-3148 hsa-miR-4775 hsa-miR-16-5p
hsa-miR-8060 hsa-miR-374a-5p hsa-miR-141-3p hsa-miR-6770-5p hsa-miR-195-5p hsa-miR-7977 hsa-miR-607 hsa-miR-205-3p hsa-miR-6809-3p hsa-miR-564 hsa-miR-3972 hsa-miR-3177-3p hsa-miR-4252 hsa-miR-29a-3p hsa-miR-338-3p hsa-miR-98-5p hsa-miR-5587-5p hsa-miR-30a-5p hsa-miR-4272 hsa-miR-27b-3p hsa-miR-4668-5p hsa-miR-5011-5p hsa-miR-3136-5p hsa-miR-576-5p hsa-miR-627-3p
hsa-miR-1249-5p hsa-miR-29c-3p hsa-miR-6780b-5p hsa-miR-4267 hsa-miR-3617-5p hsa-miR-1202 hsa-miR-3161 hsa-miR-762 hsa-miR-4729 hsa-miR-3065-5p hsa-miR-6801-5p hsa-miR-4511 hsa-miR-3913-5p hsa-miR-1292-3p hsa-miR-7159-5p hsa-miR-6883-3p hsa-miR-26b-5p hsa-miR-101-3p hsa-miR-4438 hsa-miR-6849-3p hsa-miR-6739-5p hsa-miR-4725-3p hsa-miR-766-3p hsa-miR-4667-5p hsa-miR-106b-5p
hsa-miR-8089 hsa-miR-4728-5p hsa-miR-3122 hsa-miR-454-3p hsa-miR-484 hsa-miR-6797-5p hsa-miR-4735-5p hsa-miR-125b-5p hsa-miR-504-3p hsa-miR-20a-5p hsa-miR-30c-1-3p hsa-miR-6780a-5p hsa-miR-212-3p hsa-miR-5584-5p hsa-miR-6074 hsa-miR-3150a-5p hsa-miR-378a-5p hsa-miR-6736-3p hsa-miR-583 hsa-miR-4700-5p hsa-miR-4266 hsa-miR-193a-3p hsa-miR-4439 hsa-miR-3194-5p hsa-miR-1178-3p
hsa-miR-6513-5p hsa-miR-4446-5p hsa-miR-6855-3p hsa-miR-323b-5p hsa-miR-7162-5p hsa-miR-181c-3p hsa-miR-4695-5p hsa-miR-22-3p hsa-miR-4513 hsa-let-7b-5p hsa-miR-410-5p hsa-miR-421 hsa-miR-7855-5p hsa-miR-26a-5p hsa-miR-6867-3p hsa-miR-6788-5p hsa-miR-148a-5p hsa-miR-599 hsa-miR-6878-5p hsa-miR-335-3p hsa-miR-20b-5p hsa-miR-3944-3p hsa-miR-2053 hsa-miR-4779 hsa-miR-6785-5p
hsa-miR-6883-5p hsa-miR-1253 hsa-miR-122-5p hsa-miR-3065-3p hsa-miR-1297 hsa-miR-508-5p hsa-miR-3689a-3p hsa-miR-4743-5p hsa-miR-4778-5p hsa-miR-154-5p hsa-miR-5696 hsa-miR-676-5p hsa-miR-4489 hsa-miR-29b-3p hsa-miR-190a-3p hsa-miR-4641 hsa-miR-519d-3p hsa-miR-106b-3p hsa-miR-4768-3p hsa-miR-4263 hsa-miR-6749-5p hsa-miR-92a-3p hsa-miR-218-2-3p hsa-miR-142-3p hsa-miR-1305
hsa-miR-3153 hsa-miR-6512-3p hsa-miR-1306-5p hsa-miR-132-3p hsa-miR-30b-3p hsa-miR-516b-3p hsa-miR-6732-3p hsa-miR-8073 hsa-miR-3679-3p hsa-miR-4768-5p hsa-miR-6857-3p hsa-miR-590-3p hsa-miR-6807-5p hsa-miR-3613-3p hsa-miR-31-3p hsa-miR-21-5p hsa-miR-877-5p hsa-miR-3662 hsa-miR-6720-5p hsa-miR-1233-3p hsa-miR-548b-3p hsa-miR-4271 hsa-miR-15a-5p hsa-miR-3150b-5p hsa-miR-15b-5p
hsa-miR-1273h-5p hsa-miR-6779-5p hsa-miR-1323 hsa-miR-3690 hsa-miR-4650-5p hsa-miR-8085 hsa-miR-4283 hsa-miR-17-5p hsa-miR-6134 hsa-miR-6733-5p hsa-miR-335-5p hsa-miR-3128 hsa-miR-4710 hsa-miR-494-5p hsa-miR-128-3p hsa-miR-3686 hsa-miR-153-5p hsa-miR-3689b-3p hsa-miR-548o-3p hsa-miR-641 hsa-miR-130b-3p hsa-miR-3671 hsa-miR-6813-3p
